Organism: Homo sapiens
Source: Harmonizome dataset GeneRIF Biological Term Annotations
Set type: biological term
Association: gene-biological term associations from literature-supported statements describing functions of genes
Measurement: association by literature curation

Genes (8):
- ADCY3 (adenylate cyclase 3)
- ADCY6 (adenylate cyclase 6)
- GNAS (GNAS complex locus)
- ICAM2 (intercellular adhesion molecule 2)
- LGALS3 (galectin 3)
- SLC26A4 (solute carrier family 26 member 4)
- SLC2A9 (solute carrier family 2 member 9)
- TSHR (thyroid stimulating hormone receptor)

Gene list: hyperfunctioning
